Disease: autosomal recessive ataxia, Beauce type
Species: Homo sapiens
Database: GenCC gene-disease validity submissions
Identifier: MONDO:0012549

Genes (1):
- SYNE1 (spectrin repeat containing nuclear envelope protein 1): definitive (autosomal recessive, Ambry Genetics); strong (autosomal recessive, Labcorp Genetics (formerly Invitae)) PMID:17159980 PMID:23325900; strong (autosomal recessive, Laboratory for Molecular Medicine); supportive (autosomal recessive, Orphanet) PMID:17159980; 3 more
